vein smooth muscle contraction
Homo sapiens, Harmonizome dataset GO Biological Process Annotations 2025

A process in which force is generated within smooth muscle tissue, resulting in a change in muscle geometry. This process occurs in the vein. Force generation involves a chemo-mechanical energy conversion step that is carried out by the actin/myosin complex activity, which generates force through ATP hydrolysis. The vein is a vessel carrying blood away from the capillary beds. (Gene Ontology, GO_0014826)

Link: http://amigo.geneontology.org/amigo/term/GO:0014826
Set type: biological process
Association: gene-biological process associations from curated gene annotations
Measurement: association by literature curation

Genes (4):
- EDNRB (endothelin receptor type B)
- EDN3 (endothelin 3)
- EDN2 (endothelin 2)
- EDN1 (endothelin 1)
